Organism: Homo sapiens
Source: miEAA, NPInter mature

microRNAs (16):
hsa-miR-3119 hsa-miR-3140-3p hsa-miR-93-3p hsa-miR-335-3p hsa-miR-4276 hsa-miR-3171 hsa-miR-30e-3p hsa-miR-378a-3p hsa-miR-1200 hsa-miR-223-3p hsa-miR-30a-3p hsa-miR-505-3p hsa-miR-30d-3p hsa-miR-374a-3p hsa-miR-10b-3p hsa-miR-1305

microRNA set: PAH
